histone-lysine N-methyltransferase activity (GO:0018024)
Caenorhabditis elegans, WormEnrichr library GO Molecular Function GeneRIF Predicted zscore

Set type: genes predicted for the term from their co-expression with genes already linked to it

Genes (200):
ham-3, citk-1, act-2, rpa-2, ari-1.2, sur-6, tam-1, rsp-4, cpsf-4, cfim-1, nrd-1, swsn-1, jhdm-1, swsn-7, rpb-7, set-25, F25H2.4, alg-2, swsn-2.2, cyk-4, pola-1, sdc-1, cdl-1, C36B1.14, lsy-2,
rfc-3, F48F7.6, cec-4, mdt-18, lido-9, top-1, baz-2, dnj-23, Y37E11AL.3, die-1, brc-1, top-2, chdp-1, snfc-5, C47E8.4, rtfo-1, xnp-1, C41D11.9, sld-5, lin-53, asd-1, eelo-1, mdf-2, capg-1, sys-1,
ceh-39, ekl-4, glb-26, cec-8, hrpa-1, ced-9, hmg-4, ubc-3, flh-3, jmjd-2, lin-37, ani-1, zen-4, lin-35, hda-3, dpy-26, mig-14, kle-2, his-72, dscc-1, snrp-27, sam-4, rbm-22, bra-1, swan-1,
memb-1, hel-1, let-418, mys-1, K05C4.7, tag-65, spr-3, T05H4.11, F36D3.1, Y82E9BR.17, atz-1, rsp-2, hrpf-2, T07F10.3, sex-1, nrde-3, cht-1, K04G7.1, rnp-6, ZK484.3, ash-2, tba-1, C39B5.2, taf-10, cdt-1,
M02D8.3, snrp-3, F52D10.2, set-10, cyb-1, ung-1, F54D5.5, bub-3, hmg-1.2, F22B5.10, bud-31, pen-2, dpff-1, ran-1, efl-1, sms-2, cdc-5L, mrg-1, rif-1.1, kbp-2, rnp-2, mis-12, swsn-4, ceh-83, pbrm-1,
adr-1, B0205.1, kin-10, thoc-5, panl-3, T04H1.5, Y82E9BR.1, mei-1, elof-1, gfl-1, pig-1, F53H1.4, htz-1, C01G6.3, pcmd-1, ZK1053.4, cdk-4, orc-2, inx-3, swsn-6, bet-2, F59E12.9, hlh-2, aly-3, bath-9,
vps-72, EEED8.15, cec-5, C35E7.5, cks-1, attf-2, prp-40, epc-1, Y42H9AR.4, D1046.18, atg-16.1, tipn-1, grp-1, F13A7.14, lsy-22, ceh-21, pcn-1, saps-1, snr-1, erh-2, fzy-1, hcp-6, cir-1, unc-37, pabp-2,
tag-294, mag-1, pap-1, inx-2, acin-1, npp-18, apc-11, chaf-1, fbxc-51, Y4C6B.1, bra-2, E02D9.1, T05H10.4, ccep-97, tost-1, mcm-7, lin-65, rsp-6, sas-6, smo-1, Y69A2AR.28, C06E1.1, F10E9.3, lin-54, C02B10.4
